# CCCUGGG

Organism: Homo sapiens
Source: miEAA, miRBase Seed family mature

microRNAs (2):
hsa-miR-4292 hsa-miR-6791-5p
